dilated cardiomyopathy 1II
Rattus norvegicus, Alliance of Genome Resources disease annotations

A dilated cardiomyopathy that has material basis in mutation in the CRYAB gene on chromosome 11q23.

Identifier: DOID:0110450
Synonyms: CMD1II
Parent terms: is a autosomal dominant disease; is a dilated cardiomyopathy
Evidence codes: IEA electronic annotation

Associated genes (1):
- Cryab (crystallin, alpha B): implicated via orthology, IEA based on CRYAB (Hsa)
